HIRIP3 (Homo sapiens): relations recorded in curated interaction databases

HIRIP3 interacts with ABCF3 (IntAct/HPRD) [PMID 16169070]; AMPD2 (BioGRID) [PMID 33961781]; ANP32A (IntAct/BioGRID) [PMID 24981860]; APP (BioGRID) [PMID 21832049]; ARGLU1 (IntAct) [PMID 30698747]; ARL4D (BioGRID) [PMID 35844135]; ASF1B (IntAct/BioGRID) [PMID 24981860]; BCAR1 (BioGRID) [PMID 33001583]; BCR (BioGRID) [PMID 36736316]; BFSP1 (BioGRID) [PMID 33961781]; CARS1 (BioGRID) [PMID 22863883]; CCDC9 (BioGRID) [PMID 33961781]; CDK11A (BioGRID) [PMID 36736316]; CDK11B (BioGRID) [PMID 36736316]; CDK9 (BioGRID) [PMID 36736316]; CENPA (BioGRID) [PMID 34079125]; CFL2 (IntAct/BioGRID) [PMID 24981860]; CLK1 (BioGRID) [PMID 36736316]; CLK2 (BioGRID) [PMID 36736316]; CLK3 (BioGRID) [PMID 36736316]; CSNK2A1 (IntAct/BioGRID) [PMID 17391060, 22113938, 24981860, 25852190, 32707033, 33961781 and 1 more]; CSNK2A2 (IntAct/BioGRID) [PMID 23455922, 24981860, 26186194, 28514442, 32707033, 33961781 and 1 more]; CSNK2A3 (BioGRID) [PMID 36736316]; CSNK2B (IntAct/BioGRID) [PMID 17391060, 24981860, 33961781, 35271311]; ENG (IntAct) [PMID 31540324].
HIRIP3 interacts with FAF1 (BioGRID) [PMID 22863883]; GARS1 (BioGRID) [PMID 22863883]; GART (BioGRID) [PMID 22863883]; GTF2F1 (BioGRID) [PMID 26344197]; H1-4 (IntAct/BioGRID) [PMID 30021884]; H2AC4 (BioGRID) [PMID 27248496]; H2AC8 (BioGRID) [PMID 27248496]; H2AX (IntAct/BioGRID) [PMID 24981860]; H2BC10 (IntAct/BioGRID) [PMID 25281560, 34079125]; H2BC12L (IntAct/BioGRID) [PMID 30021884]; H2BC21 (HPRD) [PMID 9710638]; H2BC4 (IntAct/BioGRID) [PMID 25281560, 34079125]; H2BC6 (IntAct/BioGRID) [PMID 25281560, 34079125]; H2BC7 (IntAct/BioGRID) [PMID 25281560, 34079125]; H2BC8 (IntAct/BioGRID) [PMID 25281560, 34079125]; H2BC9 (IntAct/BioGRID) [PMID 30021884]; H3-3A (BioGRID) [PMID 36089195]; H3-3B (BioGRID) [PMID 36089195]; H3-4 (HPRD) [PMID 9710638]; H4C1 (BioGRID) [PMID 22863883, 30804502]; H4C11 (BioGRID) [PMID 22863883, 30804502]; H4C12 (BioGRID) [PMID 22863883, 30804502]; H4C13 (BioGRID) [PMID 22863883, 30804502]; H4C14 (BioGRID) [PMID 22863883, 30804502]; H4C15 (BioGRID) [PMID 22863883, 30804502].
HIRIP3 interacts with H4C16 (BioGRID) [PMID 22863883, 30804502]; H4C2 (BioGRID) [PMID 22863883, 30804502]; H4C3 (BioGRID) [PMID 22863883, 30804502]; H4C4 (BioGRID) [PMID 22863883, 30804502]; H4C5 (BioGRID) [PMID 22863883, 30804502]; H4C6 (BioGRID) [PMID 22863883, 30804502]; H4C8 (BioGRID) [PMID 22863883, 30804502]; H4C9 (BioGRID) [PMID 22863883, 30804502]; HIF1AN (BioGRID) [PMID 33961781]; HIRA (BioGRID/HPRD) [PMID 9710638]; HNF4A (BIND) [PMID 14988562]; HSPH1 (BioGRID) [PMID 22863883]; HTT (IntAct) [PMID 32814053]; HULC (BioGRID) [PMID 32572027]; IQCB1 (IntAct/BioGRID) [PMID 21565611]; MACROH2A1 (BioGRID) [PMID 35831314]; MCM2 (IntAct/BioGRID) [PMID 24981860]; MYO1E (BioGRID) [PMID 35831314]; NOP56 (BioGRID) [PMID 34079125]; OST4 (BioGRID) [PMID 35271311]; PDIA3 (IntAct/BioGRID) [PMID 30021884]; PPM1G (BioGRID) [PMID 22863883]; PRKN (BioGRID) [PMID 35256949]; PRMT3 (BioGRID) [PMID 22863883]; PUF60 (BioGRID) [PMID 22863883].
HIRIP3 interacts with RAD18 (BioGRID) [PMID 31076518]; RANBP3 (BioGRID) [PMID 22863883]; RFC4 (IntAct/BioGRID) [PMID 24981860]; RIOX2 (BioGRID) [PMID 33961781]; RO60 (BioGRID) [PMID 22863883]; RPL24 (BioGRID) [PMID 22863883]; RPL8 (BioGRID) [PMID 26344197]; RYBP (IntAct) [PMID 34316702]; SEC23A (BioGRID) [PMID 22863883]; SET (BioGRID) [PMID 22863883]; SF1 (BioGRID) [PMID 22863883]; SGK2 (IntAct/BioGRID) [PMID 32296183]; SNX2 (BioGRID) [PMID 22863883]; SRC (BioGRID) [PMID 33961781]; SRP9 (IntAct/BioGRID) [PMID 24981860]; SRPK1 (IntAct/BioGRID) [PMID 23602568]; SRPK2 (IntAct/BioGRID) [PMID 23602568]; SSRP1 (BioGRID) [PMID 35271311]; STAT1 (BioGRID) [PMID 22863883]; STT3B (BioGRID) [PMID 35271311]; TMPO (IntAct/BioGRID) [PMID 26496610]; TNNC2 (BioGRID) [PMID 33961781]; TRIM67 (BioGRID) [PMID 36215168]; TSNAX (BioGRID) [PMID 22863883]; UGP2 (BioGRID) [PMID 22863883].
HIRIP3 interacts with VDAC3 (IntAct/BioGRID) [PMID 30021884]; WWOX (BioGRID) [PMID 30619736]; XPO1 (BioGRID) [PMID 26673895]; XPO7 (BioGRID) [PMID 22863883]; ZRANB1 (BioGRID) [PMID 35944360].